WDR4 (Homo sapiens): relations recorded in curated interaction databases

WDR4 interacts with ACTR2 (BioGRID) [PMID 22863883]; ADSL (BioGRID) [PMID 22863883]; ALAD (BioGRID) [PMID 22863883]; ALG12 (IntAct/BioGRID) [PMID 28514442, 33961781]; ARIH1 (BioGRID) [PMID 22863883]; ASMTL (BioGRID) [PMID 22863883]; ATXN7L1 (BioGRID) [PMID 33961781]; BIRC6 (BioGRID) [PMID 26186194]; CADPS2 (IntAct) [PMID 35914814]; CAPZA2 (IntAct) [PMID 35914814]; CARM1 (IntAct/BioGRID) [PMID 28514442]; CDC42BPB (IntAct) [PMID 35914814]; CENPO (BioGRID) [PMID 33961781]; COPS5 (IntAct) [PMID 35914814]; CUL5 (BioGRID) [PMID 22863883]; DBNL (BioGRID) [PMID 22863883]; DCTPP1 (BioGRID) [PMID 22863883]; DDX17 (BioGRID) [PMID 35831314]; DDX5 (BioGRID) [PMID 22863883]; DNAAF10 (BioGRID) [PMID 22863883]; DNAJB1 (BioGRID) [PMID 22863883]; DPP8 (BioGRID) [PMID 22863883, 26186194]; EIF2A (BioGRID) [PMID 34244479]; ELAC2 (BioGRID) [PMID 22863883]; ERC1 (BioGRID) [PMID 22939629].
WDR4 interacts with ERO1A (BioGRID) [PMID 22863883]; FAM118A (IntAct/BioGRID) [PMID 25416956, 31515488, 32296183]; FEN1 (IntAct/DIP/BioGRID) [PMID 26751069]; H2AC4 (BioGRID) [PMID 26751069]; H2AC8 (BioGRID) [PMID 26751069]; H2BC3 (BioGRID) [PMID 26751069]; H4C1 (IntAct/DIP/BioGRID) [PMID 26751069]; H4C11 (IntAct/DIP/BioGRID) [PMID 26751069]; H4C12 (IntAct/DIP/BioGRID) [PMID 26751069]; H4C13 (IntAct/DIP/BioGRID) [PMID 26751069]; H4C14 (IntAct/DIP/BioGRID) [PMID 26751069]; H4C15 (IntAct/DIP/BioGRID) [PMID 26751069]; H4C16 (IntAct/DIP/BioGRID) [PMID 26751069]; H4C2 (IntAct/DIP/BioGRID) [PMID 26751069]; H4C3 (IntAct/DIP/BioGRID) [PMID 26751069]; H4C4 (IntAct/DIP/BioGRID) [PMID 26751069]; H4C5 (IntAct/DIP/BioGRID) [PMID 26751069]; H4C6 (IntAct/DIP/BioGRID) [PMID 26751069]; H4C8 (IntAct/DIP/BioGRID) [PMID 26751069]; H4C9 (IntAct/DIP/BioGRID) [PMID 26751069]; HLA-DRA (IntAct) [PMID 35914814]; HNRNPL (BioGRID) [PMID 28611215]; HSPBP1 (BioGRID) [PMID 22863883]; KIFBP (BioGRID) [PMID 22863883]; LGR4 (BioGRID) [PMID 24639526].
WDR4 interacts with MAX (BIND) [PMID 12808131]; METTL1 (BIND/IntAct/DIP/BioGRID/HPRD) [PMID 15861136, 16189514, 22939629, 25416956, 26186194, 26344197 and 6 more]; MYC (BIND) [PMID 12808131]; NPLOC4 (BioGRID) [PMID 22863883]; OBSL1 (BioGRID) [PMID 31343991]; OGT (BioGRID) [PMID 22863883]; P3H1 (BioGRID) [PMID 22863883]; PAFAH1B2 (BioGRID) [PMID 26344197]; PALLD (BioGRID) [PMID 35831314]; PAX6 (IntAct) [PMID 35914814]; PBX2 (IntAct/BioGRID) [PMID 28514442, 33961781]; PCNA (IntAct/DIP/BioGRID) [PMID 26751069]; PDE12 (BioGRID) [PMID 22863883]; PLIN3 (BioGRID) [PMID 22863883]; PMVK (BioGRID) [PMID 35831314]; PPME1 (BioGRID) [PMID 22863883]; PPP2R2A (BioGRID) [PMID 26344197]; PRKCD (BioGRID) [PMID 35831314]; PRKN (BioGRID) [PMID 35509820]; RABGGTB (IntAct/BioGRID) [PMID 25416956, 32296183]; RBM14 (IntAct/BioGRID) [PMID 28514442, 33961781]; REV3L (IntAct) [PMID 35914814]; RNF138 (IntAct/BioGRID) [PMID 28514442, 33961781]; RPS16 (IntAct/DIP/BioGRID) [PMID 26751069]; SAE1 (BioGRID) [PMID 22863883].
WDR4 interacts with SAR1A (BioGRID) [PMID 26344197]; SF3B4 (IntAct) [PMID 35914814]; SIRT6 (BioGRID) [PMID 34244565]; SRP14 (BioGRID) [PMID 22863883]; SURF2 (BioGRID) [PMID 22863883]; TAF1 (BIND) [PMID 12808131]; TCEAL1 (IntAct/BioGRID) [PMID 28514442, 33961781]; TERF1 (IntAct/BioGRID) [PMID 21044950]; TERF2 (IntAct/BioGRID) [PMID 21044950]; TP53RK (BioGRID) [PMID 26344197]; TRIM25 (BioGRID) [PMID 29117863]; TRIM67 (BioGRID) [PMID 36215168]; TSFM (BioGRID) [PMID 35831314]; UBE2D1 (BioGRID) [PMID 22939629]; UBE2R2 (BioGRID) [PMID 22863883]; UBE3A (IntAct) [PMID 35914814]; UBP1 (BioGRID) [PMID 22939629]; UBQLN2 (BioGRID) [PMID 22863883]; XPNPEP1 (IntAct/BioGRID) [PMID 28514442, 33961781]; XPO5 (BioGRID) [PMID 22863883]; ZMYND8 (IntAct) [PMID 35914814]; ZNF84 (IntAct) [PMID 35914814]; ZRANB1 (BioGRID) [PMID 35944360].
WDR4 is affected by S-adenosyl-L-methionine zwitterion (IntAct) [PMID 14681455, 36599985].
WDR4 is in a complex with METTL1 (IntAct) [PMID 14681455, 36599985].